Organism: Homo sapiens
Source: Enrichr library Rummagene transcription factors
Set type: gene sets mined from supplementary tables of open-access papers
Resource: https://rummagene.com/

Genes (331):
ABCA1, ABCC2, ACAD11, ACSF3, ADAP1, AFMID, AGO4, AIFM2, AIMP1, AKAP8, AKR1E2, AMD1, ANLN, ARPP21, ATP8B4, B3GNT2, BIRC8, BRD10, C2CD5, C5AR1, CACUL1, CD244, CD2AP, CD83, CDC5L,
CDH6, CEP192, CETN3, CHRAC1, CLDN5, CLNS1A, CLSTN1, COQ7, COX7C, CPQ, CRISPLD1, CSF1R, CTF1, CXCR4, CYB5R3, CYBA, CYBB, CYSLTR2, CYSTM1, DDO, DECR1, DENND3, DGKG, DHCR24, DHX29,
DIS3L, DLC1, DNAH8, DNAJA1, DNAJC25, DNAJC25-GNG10, DNAJC5B, DNASE2, DOK3, DPH3, DPH3P1, DUSP1, EIF3G, ERLN, ESCO1, ETV6, FAM219A, FANCL, FBLN5, FBXL13, FBXL20, FCN1, FCN2, FNDC3B, FOXN2,
FPR2, FPR3, FUS, GABRR2, GAK, GALT, GBP5, GLA, GLT1D1, GMDS, GON4L, GRAMD4, GTF2F2, GTF2I, GTF2IRD2, GTF2IRD2B, GXYLT2, HCK, HIC2, HIF1A, HMGB2, HS6ST1, HSD17B6, HSH2D, IFFO2,
IKZF2, INPP4A, IQGAP2, IQGAP3, IRF5, IRF8, ITGA9, KNSTRN, LACC1, LEMD2, LHFPL2, LPAR1, LRRN1, LSP1, LTBR, LUC7L3, LYSMD4, LYZ, MAN1A1, MAP10, MAP3K4, MAPK8IP3, MARCKS, MBTPS1, MCAT,
MGAT4A, MGLL, MIB2, MICU1, MPO, MPZL1, MRPL21, MSH2, MSL1, MUTYH, MYCBP2, MYO9B, MYSM1, NAIF1, NAMPT, NCF1, NCF1B, NCF1C, NDUFS1, NEDD9, NETO1, NETO2, NME4, NMT2, NOS2,
NRN1, NT5C, OCIAD2, OLIG2, OPN3, ORM1, ORM2, OSBPL5, P2RX4, PABPC1, PABPC3, PARP4, PCSK5, PDE3B, PDHX, PDK1, PDLIM1, PDZD7, PECAM1, PELI2, PGD, PHF21A, PHF8, PHLDB1, PLEKHF2,
PMFBP1, PMS1, POC1B, PODXL, POLD1, POLN, POLR3A, POU4F1, PPARGC1A, PPP1CB, PRAM1, PREX1, PROSER2, PSMA3, PSMB1, PTEN, PTGIR, PTK2B, PTPN1, PTPRG, PTTG1IP, QPCT, RABGGTB, RAI1, RBM18,
REST, REV1, RGS9, RHNO1, RNF122, RPA2, RPP25, RPRD1A, RPS28, RPS6KL1, SAT1, SCCPDH, SEC31A, SECTM1, SEL1L, SEPSECS, SERPINB8, SGK1, SIN3B, SIRT5, SKA3, SKI, SKIC8, SLC17A9, SLC18A2,
SLC25A21, SLC25A27, SLC30A1, SLC35E3, SLC38A12, SLC41A1, SLC45A4, SLCO4A1, SLTM, SMCHD1, SMYD5, SNAPC4, SNRNP27, SNX20, SNX33, SP2, SPG7, SPRY2, SREK1, SRGAP2, SRGN, SRP72, SRSF4, STK24, STT3B,
SYCE2, SYN2, SYTL3, TACSTD2, TAF5L, TAGAP, TAX1BP3, TBC1D10A, TBC1D9B, TBP, TCN2, TECPR1, TEK, TEX2, TEX22, THEMIS2, TMBIM1, TMED10, TMED2, TMEM120A, TMEM126B, TMEM131, TMEM163, TMEM181, TMEM203,
TMTC2, TNRC6B, TNS2, TOMM20, TP53BP2, TPM4, TPMT, TPRA1, TRAF3, TRAF3IP3, TRIM24, TRIM25, TRIM33, TRIM71, TRMT61A, TRPM2, TTC27, TTI1, TTLL4, TWSG1, UBASH3B, UBE2T, UBE3D, UBL3, UBL5,
UBXN2B, UQCR11, USP13, USP36, UTP6, UVSSA, VAPA, VASH2, VPREB1, VPS8, VSTM4, WAC, WBP11, WDFY1, WDR86, XIAP, XPO1, XPO4, YES1, YPEL2, YY1AP1, ZBP1, ZBTB47, ZBTB8A, ZC3H12D,
ZFAT, ZFP36L1, ZNF408, ZNF516, ZNF518A, ZNRF1

Set: PMC9883165-41375 2022 1744 MOESM4 ESM.xlsx-CEBP Gene module-CEBP Gene Module With Gene Expression Data And ChIP Target Status CEBPA
Study: PMC9883165
